Organism: Homo sapiens
Source: Gene Ontology annotations
Aspect: molecular function
Evidence codes: IBA biological aspect of ancestor; IDA direct assay; IEA electronic annotation; ISS sequence or structural similarity; TAS traceable author statement

Genes annotated directly (17):
- AMFR (autocrine motility factor receptor): enables, IDA (has input GPI; part of protein polyubiquitination) PMID:24810856
- ANAPC11 (anaphase promoting complex subunit 11): enables, IDA PMID:10230407
- HUWE1: enables, IDA (part of protein K48-linked ubiquitination; part of protein branched polyubiquitination; part of positive regulation of canonical NF-kappaB signal transduction) PMID:27746020
- ITCH: enables, IDA (part of proteasome-mediated ubiquitin-dependent protein catabolic process; part of protein branched polyubiquitination; has input TXNIP) PMID:29378950
- PELI1: enables, IDA (has input NBN; part of protein K63-linked ubiquitination; part of positive regulation of double-strand break repair via homologous recombination) PMID:30952868; TAS
- PELI2: enables, TAS
- PPIL2 (peptidylprolyl isomerase like 2): enables, IDA PMID:11435423
- PRPF19 (pre-mRNA processing factor 19): enables, IDA PMID:11435423
- RBX1 (ring-box 1): enables, IDA PMID:10230407
- STUB1 (STIP1 homology and U-box containing protein 1): enables, ISS; IEA
- TRAF6 (TNF receptor associated factor 6): enables, IDA PMID:15465037; IDA (part of protein K63-linked ubiquitination; part of protein branched polyubiquitination; part of positive regulation of canonical NF-kappaB signal transduction) PMID:27746020
- TRIP12 (thyroid hormone receptor interactor 12): enables, IDA (part of protein K29-linked ubiquitination; part of proteasome-mediated ubiquitin-dependent protein catabolic process; occurs in cytoplasm; has input NFE2L2) PMID:40928944
- UBE2K (ubiquitin conjugating enzyme E2 K): enables, IDA PMID:17873885
- UBE4A (ubiquitination factor E4A): enables, IEA; IBA
- UBE4B (ubiquitination factor E4B): enables, IDA (part of ubiquitin-dependent protein catabolic process; has input TP53; directly negatively regulates DNA-binding transcription factor activity, RNA polymerase II-specific) PMID:21317885; IEA; IBA
- UBOX5 (U-box domain containing 5): enables, ISS; IBA; IEA
- UBR5: enables, IDA (has input CTNNB1) PMID:21118991; IDA (part of proteasome-mediated ubiquitin-dependent protein catabolic process; part of protein branched polyubiquitination; has input TXNIP; directly negatively regulates enzyme inhibitor activity) PMID:29378950; IBA

GO term: ubiquitin-ubiquitin ligase activity
Isoenergetic transfer of ubiquitin from one protein to an existing ubiquitin chain via the reaction X-ubiquitin + Y-ubiquitin = Y-ubiquitin-ubiquitin + X, where both the X-ubiquitin and Y-ubiquitin-ubiquitin linkages are thioester bonds between the C-terminal glycine of ubiquitin and a sulfhydryl side group of a cysteine residue.
Identifier: GO:0034450
Synonyms: E4
Parent terms: is a ubiquitin protein ligase activity
